W chromosome
Homo sapiens, Enrichr library Jensen COMPARTMENTS

Set type: proteins located in a subcellular compartment
Resource: http://compartments.jensenlab.org/

Genes (63):
- ACO1 (aconitase 1)
- ADSL (adenylosuccinate lyase)
- AFM (afamin)
- AMH (anti-Mullerian hormone)
- ANK2 (ankyrin 2)
- ANOS1 (anosmin 1)
- ATP5F1A (ATP synthase F1 subunit alpha)
- CA6 (carbonic anhydrase 6)
- CCR8 (C-C motif chemokine receptor 8)
- CDK7 (cyclin dependent kinase 7)
- CHD1 (chromodomain helicase DNA binding protein 1)
- COL1A2 (collagen type I alpha 2 chain)
- CTNNB1 (catenin beta 1)
- CYLD (CYLD lysine 63 deubiquitinase)
- CYP17A1 (cytochrome P450 family 17 subfamily A member 1)
- CYP19A1 (cytochrome P450 family 19 subfamily A member 1)
- DMRT1 (doublesex and mab-3 related transcription factor 1)
- DRD3 (dopamine receptor D3)
- ESD (esterase D)
- EXOC2 (exocyst complex component 2)
- FBF1 (Fas binding factor 1)
- FOXL2 (forkhead box L2)
- GATM (glycine amidinotransferase)
- GGA1 (golgi associated, gamma adaptin ear containing, ARF binding protein 1)
- GIT2 (GIT ArfGAP 2)
- HEXA (hexosaminidase subunit alpha)
- HINT1 (histidine triad nucleotide binding protein 1)
- HPSE (heparanase)
- HSD17B4 (hydroxysteroid 17-beta dehydrogenase 4)
- INCENP (inner centromere protein)
- IRF4 (interferon regulatory factor 4)
- MNT (MAX network transcriptional repressor)
- MTM1 (myotubularin 1)
- NF2 (NF2, moesin-ezrin-radixin like (MERLIN) tumor suppressor)
- NIPBL (NIPBL cohesin loading factor)
- NR2F1 (nuclear receptor subfamily 2 group F member 1)
- NR2F2 (nuclear receptor subfamily 2 group F member 2)
- PDP1 (pyruvate dehydrogenase phosphatase catalytic subunit 1)
- PEG3 (paternally expressed 3)
- PHYHD1 (phytanoyl-CoA dioxygenase domain containing 1)
- PIWIL1 (piwi like RNA-mediated gene silencing 1)
- PIWIL4 (piwi like RNA-mediated gene silencing 4)
- PRKCI (protein kinase C iota)
- QRSL1 (glutaminyl-tRNA amidotransferase subunit QRSL1)
- RBMX (RNA binding motif protein X-linked)
- RPS6 (ribosomal protein S6)
- SART1 (spliceosome associated factor 1, recruiter of U4/U6.U5 tri-snRNP)
- SF3A1 (splicing factor 3a subunit 1)
- SOCS1 (suppressor of cytokine signaling 1)
- SOX3 (SRY-box transcription factor 3)
- SOX9 (SRY-box transcription factor 9)
- SP2 (Sp2 transcription factor)
- SPIN1 (spindlin 1)
- SRY (sex determining region Y)
- ST3GAL4 (ST3 beta-galactoside alpha-2,3-sialyltransferase 4)
- SYCP1 (synaptonemal complex protein 1)
- TOP3B (DNA topoisomerase III beta)
- TPI1 (triosephosphate isomerase 1)
- UBE2R2 (ubiquitin conjugating enzyme E2 R2)
- USP3 (ubiquitin specific peptidase 3)
- WAC (WW domain containing adaptor with coiled-coil)
- XPC (XPC complex subunit, DNA damage recognition and repair factor)
- ZFY (zinc finger protein Y-linked)
